Abnormality of pelvic girdle bone morphology
Homo sapiens, Enrichr library DisGeNET

Set type: genes associated with a disease
Resource: https://www.disgenet.org

Genes (52):
- ADA (adenosine deaminase)
- ALDH18A1 (aldehyde dehydrogenase 18 family member A1)
- ANKH (ANKH inorganic pyrophosphate transport regulator)
- ANTXR1 (ANTXR cell adhesion molecule 1)
- BAZ1B (bromodomain adjacent to zinc finger domain 1B)
- CEP120 (centrosomal protein 120)
- CLCN7 (Cl-/H+ antiporter 7)
- CLIP2 (CAP-Gly domain containing linker protein 2)
- COL11A2 (collagen type XI alpha 2 chain)
- COL1A1 (collagen type I alpha 1 chain)
- COL1A2 (collagen type I alpha 2 chain)
- COL2A1 (collagen type II alpha 1 chain)
- CTSK (cathepsin K)
- DOK7 (docking protein 7)
- DYNC2H1 (dynein cytoplasmic 2 heavy chain 1)
- DYNC2I1 (dynein 2 intermediate chain 1)
- DYNC2I2 (dynein 2 intermediate chain 2)
- DYNC2LI1 (dynein cytoplasmic 2 light intermediate chain 1)
- EBP (EBP cholestenol delta-isomerase)
- ELN (elastin)
- EVC (EvC ciliary complex subunit 1)
- EVC2 (EvC ciliary complex subunit 2)
- FGFR2 (fibroblast growth factor receptor 2)
- FGFR3 (fibroblast growth factor receptor 3)
- FLNB (filamin B)
- GLI1 (GLI family zinc finger 1)
- GNPAT (glyceronephosphate O-acyltransferase)
- GTF2I (general transcription factor IIi)
- GTF2IRD1 (GTF2I repeat domain containing 1)
- HHAT (hedgehog acyltransferase)
- HSPG2 (heparan sulfate proteoglycan 2)
- IFITM5 (interferon induced transmembrane protein 5)
- IFT140 (intraflagellar transport 140)
- IFT172 (intraflagellar transport 172)
- IFT80 (intraflagellar transport 80)
- LIMK1 (LIM domain kinase 1)
- LRP5 (LDL receptor related protein 5)
- MUSK (muscle associated receptor tyrosine kinase)
- ORC1 (origin recognition complex subunit 1)
- PHEX (phosphate regulating endopeptidase X-linked)
- RAPSN (receptor associated protein of the synapse)
- RFC2 (replication factor C subunit 2)
- RMRP (RNA component of mitochondrial RNA processing endoribonuclease)
- SF3B4 (splicing factor 3b subunit 4)
- SOST (sclerostin)
- SQSTM1 (sequestosome 1)
- TBL2 (transducin beta like 2)
- TBXAS1 (thromboxane A synthase 1)
- TTC21B (tetratricopeptide repeat domain 21B)
- TWIST1 (twist family bHLH transcription factor 1)
- VCP (valosin containing protein)
- WDR19 (WD repeat domain 19)
